Organism: Mus musculus
Source: MSigDB 2026.2.Mm, Mammalian Phenotype Ontology

Members (7):
- Wnt5a (WNT family member 5A)
- Gt(ROSA)26Sor (gene trap ROSA 26, Philippe Soriano)
- T (brachyury, T-box transcription factor T)
- Nog (noggin)
- Dvl2 (dishevelled segment polarity protein 2)
- Mesp2 (mesoderm posterior 2)
- Wnt3a (WNT family member 3A)

Set: MP_VESTIGIAL_TAIL
a trace or rudimentary caudal structure, often a short boneless filament; the degenerated remains of any tail structure
Exact source: MP:0002632
